Organism: Homo sapiens
Source: miEAA, miRWalk GO mature

microRNAs (28):
hsa-miR-877-3p, hsa-miR-191-5p, hsa-miR-324-3p, hsa-miR-124-3p, hsa-miR-500a-3p, hsa-miR-1-3p, hsa-miR-92b-5p, hsa-miR-16-5p, hsa-miR-34a-5p, hsa-miR-192-5p, hsa-miR-155-5p, hsa-miR-19b-3p, hsa-miR-335-5p, hsa-miR-17-3p, hsa-miR-615-3p, hsa-miR-30a-5p, hsa-miR-18a-3p, hsa-miR-93-3p, hsa-miR-324-5p, hsa-miR-769-5p, hsa-miR-10a-5p, hsa-miR-484, hsa-miR-1260b, hsa-let-7b-5p, hsa-miR-26b-5p,
hsa-miR-423-3p, hsa-miR-215-5p, hsa-miR-23a-3p

microRNA set: GO0033559 unsaturated fatty acid metabolic process
